Organism: Canis lupus familiaris
Source: Gene Ontology annotations
Aspect: biological process
Evidence codes: IEA electronic annotation

Genes annotated directly (1):
- CCSAP (centriole, cilia and spindle associated protein): involved in, IEA

GO term: mitotic spindle microtubule depolymerization
The removal of tubulin heterodimers from one or both ends of a microtubule that is part of the mitotic spindle.
Identifier: GO:1990755
Synonyms: mitotic spindle microtubule depolymerisation
Parent terms: is a microtubule depolymerization
